PPP2R1A (protein phosphatase 2 scaffold subunit Aalpha)
Homo sapiens, TransmiR v3, ChIP-seq

Level 1: binding at a predicted promoter (31):
- hsa-let-7c
- hsa-mir-662
- hsa-mir-7850
- hsa-mir-10396b
- hsa-mir-12136
- hsa-mir-3686
- hsa-mir-6724-3
- hsa-mir-4442
- hsa-mir-6724-4
- hsa-mir-4674
- hsa-mir-6889
- hsa-mir-3161
- hsa-mir-10396a
- hsa-mir-4292
- hsa-mir-6724-2
- hsa-mir-6724-1
- hsa-mir-99a
- hsa-mir-1234
- hsa-mir-1302-2
- hsa-mir-6859-2
- hsa-mir-3188
- hsa-mir-10401
- hsa-mir-3648-2
- hsa-mir-6893
- hsa-mir-9898
- hsa-mir-4673
- hsa-mir-125b-2
- hsa-mir-1302-3
- hsa-mir-3648-1
- hsa-mir-6810
- hsa-mir-1302-10

Level 2: binding at a promoter supported by high-throughput data (15):
- hsa-mir-1302-11
- hsa-mir-3621
- hsa-mir-4308
- hsa-mir-4485
- hsa-mir-449a
- hsa-mir-449b
- hsa-mir-449c
- hsa-mir-6749
- hsa-mir-6750
- hsa-mir-6846
- hsa-mir-6848
- hsa-mir-6849
- hsa-mir-6859-1
- hsa-mir-6859-3
- hsa-mir-939
